GO term: Hsp27 protein binding
Species: Canis lupus familiaris
Database: Gene Ontology annotations
Description: Binding to Hsp27 proteins, a lightweight heat shock protein.
Identifier: GO:0051008
Parent terms: is a heat shock protein binding
Aspect: molecular function
Evidence codes: IEA electronic annotation

Genes annotated directly (1):
- GMEB1 (glucocorticoid modulatory element binding protein 1): enables, IEA
